GO term: assembly of large subunit precursor of preribosome
Species: Drosophila melanogaster
Database: Gene Ontology annotations
Description: The aggregation, arrangement and bonding together of a set of components to form the large subunit precursor of the preribosome.
Identifier: GO:1902626
Synonyms: preribosome, large subunit precursor formation
Parent terms: is a protein-RNA complex assembly; part of ribosomal large subunit assembly
Aspect: biological process
Evidence codes: IBA biological aspect of ancestor

Genes annotated directly (1):
- eIF6 (eukaryotic translation initiation factor 6): involved in, IBA
